# PD226818

Organism: Homo sapiens
Source: Probes & Drugs

Targets (6):
- PTPN7 (protein tyrosine phosphatase non-receptor type 7): biochemical pActivity 5.17
- FTL (ferritin light chain): biochemical pActivity 4.4
- PTPN22 (protein tyrosine phosphatase non-receptor type 22): biochemical pActivity 5.04
- APBA1 (amyloid beta precursor protein binding family A member 1): biochemical pActivity 4.84
- CACNA1B (calcium voltage-gated channel subunit alpha1 B): biochemical pActivity 4.84
- APOBEC3G (apolipoprotein B mRNA editing enzyme catalytic subunit 3G): biochemical pActivity 4.39
